Gene group: Mitochondrial transfer rnas (TRNA-MT)
Species: Drosophila melanogaster
Database: FlyBase gene groups
Identifier: FBgg0000460
Parent terms: subgroup of Transfer rnas (TRNA)

Members (22):
mt:tRNA:Trp-TCA mt:tRNA:Cys-GCA mt:tRNA:Met-CAT mt:tRNA:Gly-TCC mt:tRNA:Leu-TAG mt:tRNA:Leu-TAA mt:tRNA:Lys-CTT mt:tRNA:Gln-TTG mt:tRNA:Arg-TCG mt:tRNA:Asp-GTC mt:tRNA:Glu-TTC mt:tRNA:Ser-GCT mt:tRNA:Val-TAC mt:tRNA:Ala-TGC mt:tRNA:Ser-TGA mt:tRNA:Thr-TGT mt:tRNA:Phe-GAA mt:tRNA:His-GTG mt:tRNA:Pro-TGG mt:tRNA:Tyr-GTA mt:tRNA:N mt:tRNA:Ile-GAT
